Disease: Epilepsy
Species: Homo sapiens
Database: DisGeNET, curated associations
UMLS: C0014544
Class: Disease or Syndrome

Associated genes (109):
- SCN8A (sodium voltage-gated channel alpha subunit 8): score 0.90; CTD, GENOMICS_ENGLAND; 3 papers
- GRIN2B (glutamate ionotropic receptor NMDA type subunit 2B): score 0.65; CTD; 2 papers
- ABCB1 (ATP binding cassette subfamily B member 1): score 0.60; CTD; 2 papers
- SLC12A5 (solute carrier family 12 member 5): score 0.60; CTD; 2 papers
- PCDH19 (protocadherin 19): score 0.60; CLINGEN, CTD; 3 papers
- SLC6A1 (solute carrier family 6 member 1): score 0.56; CTD; 1 papers
- SCN1A (sodium voltage-gated channel alpha subunit 1): score 0.50; CTD; 4 papers
- SCN2A (sodium voltage-gated channel alpha subunit 2): score 0.50; CTD; 3 papers
- CACNA2D2 (calcium voltage-gated channel auxiliary subunit alpha2delta 2): score 0.50; GENOMICS_ENGLAND; 1 papers
- BDNF (brain derived neurotrophic factor): score 0.40; CTD; 1 papers
- CHD2 (chromodomain helicase DNA binding protein 2): score 0.40; CTD; 2 papers
- GABRG2 (gamma-aminobutyric acid type A receptor subunit gamma2): score 0.40; CLINGEN; 8 papers
- GFAP (glial fibrillary acidic protein): score 0.40; CTD; 1 papers
- GRIN2A (glutamate ionotropic receptor NMDA type subunit 2A): score 0.40; CTD; 2 papers
- KCNQ2 (potassium voltage-gated channel subfamily Q member 2): score 0.40; CTD; 2 papers
- MECP2 (methyl-CpG binding protein 2): score 0.40; CTD; 1 papers
- NPY (neuropeptide Y): score 0.40; CTD; 2 papers
- POLG (DNA polymerase gamma, catalytic subunit): score 0.40; CTD; 1 papers
- SLC1A2 (solute carrier family 1 member 2): score 0.40; CTD; 1 papers
- CDKL5 (cyclin dependent kinase like 5): score 0.40; CTD; 1 papers
- STXBP1 (syntaxin binding protein 1): score 0.40; CTD; 1 papers
- TSC1 (TSC complex subunit 1): score 0.40; CTD; 2 papers
- TSC2 (TSC complex subunit 2): score 0.40; CTD; 1 papers
- CNTNAP2 (contactin associated protein 2): score 0.40; CTD; 2 papers
- PRRT2 (proline rich transmembrane protein 2): score 0.40; GENOMICS_ENGLAND; 1 papers
- HCN1 (hyperpolarization activated cyclic nucleotide gated potassium channel 1): score 0.40; CTD; 1 papers
- GABRB3 (gamma-aminobutyric acid type A receptor subunit beta3): score 0.39; CTD; 2 papers
- SYNGAP1 (synaptic Ras GTPase activating protein 1): score 0.38; CTD; 2 papers
- GNAO1 (G protein subunit alpha o1): score 0.37; CTD; 1 papers
- MEF2C (myocyte enhancer factor 2C): score 0.37; CTD; 2 papers
- SMC1A (structural maintenance of chromosomes 1A): score 0.37; CTD; 1 papers
- IQSEC2 (IQ motif and Sec7 domain ArfGEF 2): score 0.37; CTD; 1 papers
- AKT1 (AKT serine/threonine kinase 1): score 0.36; CTD; 1 papers
- FOXG1 (forkhead box G1): score 0.36; CTD; 1 papers
- SCN9A (sodium voltage-gated channel alpha subunit 9): score 0.36; CLINGEN; 6 papers
- SLC12A2 (solute carrier family 12 member 2): score 0.36; CTD; 1 papers
- POMC (proopiomelanocortin): score 0.35; CTD; 1 papers
- SLC1A1 (solute carrier family 1 member 1): score 0.35; CTD; 1 papers
- UBE3A (ubiquitin protein ligase E3A): score 0.35; CTD; 1 papers
- ALB (albumin): score 0.34; CTD; 2 papers
- FLNA (filamin A): score 0.34; CTD; 1 papers
- GABRB2 (gamma-aminobutyric acid type A receptor subunit beta2): score 0.34; CTD; 1 papers
- GRM1 (glutamate metabotropic receptor 1): score 0.34; CTD; 1 papers
- KCNH1 (potassium voltage-gated channel subfamily H member 1): score 0.34; CTD; 2 papers
- SLC35A2 (solute carrier family 35 member A2): score 0.34; GENOMICS_ENGLAND; 1 papers
- STX1B (syntaxin 1B): score 0.34; CTD; 1 papers
- DNM1 (dynamin 1): score 0.33; CTD; 1 papers
- EEF1A2 (eukaryotic translation elongation factor 1 alpha 2): score 0.33; CTD; 1 papers
- HNRNPU (heterogeneous nuclear ribonucleoprotein U): score 0.33; CTD; 1 papers
- TGFB1 (transforming growth factor beta 1): score 0.33; CTD; 1 papers
- KDM5C (lysine demethylase 5C): score 0.33; GENOMICS_ENGLAND; 2 papers
- WDR45 (WD repeat domain 45): score 0.33; CTD; 1 papers
- NEXMIF (neurite extension and migration factor): score 0.33; CTD; 1 papers
- CACNB4 (calcium voltage-gated channel auxiliary subunit beta 4): score 0.32; CLINGEN; 6 papers
- FGFR3 (fibroblast growth factor receptor 3): score 0.32; GENOMICS_ENGLAND; 1 papers
- SLC1A3 (solute carrier family 1 member 3): score 0.32; CTD; 1 papers
- SLC4A10 (solute carrier family 4 member 10): score 0.32; CTD; 1 papers
- CHRM2 (cholinergic receptor muscarinic 2): score 0.31; CTD; 1 papers
- DDX3X (DEAD-box helicase 3 X-linked): score 0.31; CTD; 1 papers
- DYRK1A (dual specificity tyrosine phosphorylation regulated kinase 1A): score 0.31; CTD; 1 papers
- EIF2S3 (eukaryotic translation initiation factor 2 subunit gamma): score 0.31; GENOMICS_ENGLAND; 1 papers
- FOS (Fos proto-oncogene, AP-1 transcription factor subunit): score 0.31; CTD; 1 papers
- FOSB (FosB proto-oncogene, AP-1 transcription factor subunit): score 0.31; CTD; 1 papers
- GLUD1 (glutamate dehydrogenase 1): score 0.31; GENOMICS_ENGLAND; 1 papers
- GPX1 (glutathione peroxidase 1): score 0.31; CTD; 1 papers
- KCND2 (potassium voltage-gated channel subfamily D member 2): score 0.31; GENOMICS_ENGLAND; 1 papers
- NPY2R (neuropeptide Y receptor Y2): score 0.31; CTD; 1 papers
- PIGH (phosphatidylinositol glycan anchor biosynthesis class H): score 0.31; GENOMICS_ENGLAND; 1 papers
- PURA (purine rich element binding protein A): score 0.31; CTD; 1 papers
- KCNAB2 (potassium voltage-gated channel subfamily A regulatory beta subunit 2): score 0.31; CTD; 1 papers
- STAMBP (STAM binding protein): score 0.31; CTD; 1 papers
- KCNH5 (potassium voltage-gated channel subfamily H member 5): score 0.31; GENOMICS_ENGLAND; 1 papers
- ZDHHC9 (zDHHC palmitoyltransferase 9): score 0.31; GENOMICS_ENGLAND; 1 papers
- PCDH12 (protocadherin 12): score 0.31; GENOMICS_ENGLAND; 4 papers
- RARS2 (arginyl-tRNA synthetase 2, mitochondrial): score 0.31; GENOMICS_ENGLAND; 1 papers
- ALG13 (ALG13 UDP-N-acetylglucosaminyltransferase subunit): score 0.31; CTD; 1 papers
- LMAN2L (lectin, mannose binding 2 like): score 0.31; GENOMICS_ENGLAND; 1 papers
- RAB39B (RAB39B, member RAS oncogene family): score 0.31; CTD; 1 papers
- ACTG1 (actin gamma 1): score 0.30; GENOMICS_ENGLAND; 1 papers
- ADRA2A (adrenoceptor alpha 2A): score 0.30; CTD; 1 papers
- ASTN1 (astrotactin 1): score 0.30; GENOMICS_ENGLAND; 1 papers
- CHRM1 (cholinergic receptor muscarinic 1): score 0.30; CTD; 1 papers
- ERN1 (endoplasmic reticulum to nucleus signaling 1): score 0.30; CTD; 1 papers
- FOLR1 (folate receptor alpha): score 0.30; CTD; 1 papers
- ILK (integrin linked kinase): score 0.30; CTD; 1 papers
- OPRD1 (opioid receptor delta 1): score 0.30; CTD; 1 papers
- OPRM1 (opioid receptor mu 1): score 0.30; CTD; 1 papers
- P2RX4 (purinergic receptor P2X 4): score 0.30; CTD; 1 papers
- SELENOW (selenoprotein W): score 0.30; CTD; 1 papers
- SNAP25 (synaptosome associated protein 25): score 0.30; CTD; 1 papers
- TXNRD1 (thioredoxin reductase 1): score 0.30; CTD; 1 papers
- VDAC1 (voltage dependent anion channel 1): score 0.30; CTD; 1 papers
- VDAC2 (voltage dependent anion channel 2): score 0.30; CTD; 1 papers
- SPARCL1 (SPARC like 1): score 0.30; CTD; 1 papers
- SLC5A6 (solute carrier family 5 member 6): score 0.30; GENOMICS_ENGLAND; 1 papers
- PIGQ (phosphatidylinositol glycan anchor biosynthesis class Q): score 0.30; GENOMICS_ENGLAND; 1 papers
- SETD1A (SET domain containing 1A, histone lysine methyltransferase): score 0.30; GENOMICS_ENGLAND; 1 papers
- CERT1 (ceramide transporter 1): score 0.30; CTD; 1 papers
- P2RX2 (purinergic receptor P2X 2): score 0.30; CTD; 1 papers
- AUTS2 (activator of transcription and developmental regulator AUTS2): score 0.30; CTD; 1 papers
- TANC2 (tetratricopeptide repeat, ankyrin repeat and coiled-coil containing 2): score 0.30; GENOMICS_ENGLAND; 1 papers
- ANKRD11 (ankyrin repeat domain 11): score 0.30; CTD; 1 papers
- ARID1B (AT-rich interaction domain 1B): score 0.30; CTD; 1 papers
- L2HGDH (L-2-hydroxyglutarate dehydrogenase): score 0.30; CTD; 1 papers
- ASXL3 (ASXL transcriptional regulator 3): score 0.30; CTD; 1 papers
- EIF2A (eukaryotic translation initiation factor 2A): score 0.30; GENOMICS_ENGLAND; 1 papers
- EARS2 (glutamyl-tRNA synthetase 2, mitochondrial): score 0.30; GENOMICS_ENGLAND; 1 papers
- KCNT2 (potassium sodium-activated channel subfamily T member 2): score 0.30; GENOMICS_ENGLAND; 1 papers
- AGMO (alkylglycerol monooxygenase): score 0.30; GENOMICS_ENGLAND; 2 papers
